Organism: Saccharomyces cerevisiae S288C
Source: Gene Ontology annotations
Aspect: cellular component
Evidence codes: IEA electronic annotation; IPI physical interaction; NAS non-traceable author statement

Genes annotated directly (3):
- STN1 (Stn1p): part of, IPI with TEN1 PMID:11230140; NAS PMID:19172739; IPI with CDC13 PMID:9042864; IEA
- CDC13 (telomere-binding protein CDC13): part of, IPI with TEN1 PMID:11230140; NAS PMID:19172739
- TEN1 (Ten1p): part of, IPI with CDC13 PMID:11230140; IPI with STN1 PMID:11230140; NAS PMID:19172739

GO term: CST complex
A complex formed by the association of Cdc13 (CTC1 in mammals) with Stn1 in yeast (OBFC1 in mammals) and Ten1 protein (also TEN1 in mammals) with single-stranded telomeric DNA. The CST complex plays a role in telomere protection.
Identifier: GO:1990879
Parent terms: is a nuclear telomere cap complex
